Organism: Homo sapiens
Source: Harmonizome dataset NURSA Protein-Protein Interactions
Set type: interacting protein
Association: protein-protein associations by co-occurrence of proteins in complexes recovered using IP-MS
Measurement: protein complex by immuno-precipitation followed by mass spectrometry

Genes (2):
ZBTB2 TARBP1

Gene list: ZNF639
zinc finger protein 639. This gene encodes a member of the Kruppel-like zinc finger family of proteins. Amplification and overexpression of this gene have been observed in esophageal squamous cell carcinoma. The encoded protein has been shown to bind DNA in a sequence-specific manner and may regulate HIV-1 gene expression. Alternative splicing results in multiple transcript variants. [provided by RefSeq, Dec 2014] (NCBI Entrez Gene Database, 51193)
Link: http://www.ncbi.nlm.nih.gov/gene/51193
